TG(18:2(9Z,12Z)/22:5(4Z,7Z,10Z,13Z,16Z)/22:4(7Z,10Z,13Z,16Z))
Homo sapiens, Harmonizome dataset HMDB Metabolites of Enzymes

Link: http://www.hmdb.ca/metabolites/HMDB52732
Set type: metabolite
Association: protein-metabolite associations by manual literature curation
Measurement: association by literature curation

Genes (34):
- APOA1 (apolipoprotein A1)
- APOA4 (apolipoprotein A4)
- APOA5 (apolipoprotein A5)
- APOB (apolipoprotein B)
- APOC3 (apolipoprotein C3)
- APOE (apolipoprotein E)
- CD36 (CD36 molecule (CD36 blood group))
- CEL (carboxyl ester lipase)
- CES1 (carboxylesterase 1)
- CETP (cholesteryl ester transfer protein)
- CPT1A (carnitine palmitoyltransferase 1A)
- CPT1B (carnitine palmitoyltransferase 1B)
- CPT2 (carnitine palmitoyltransferase 2)
- DGAT1 (diacylglycerol O-acyltransferase 1)
- DGAT2 (diacylglycerol O-acyltransferase 2)
- LIPA (lipase A, lysosomal acid type)
- LIPC (lipase C, hepatic type)
- LIPE (lipase E, hormone sensitive type)
- LIPF (lipase F, gastric type)
- LIPG (lipase G, endothelial type)
- LPL (lipoprotein lipase)
- MGLL (monoglyceride lipase)
- MOGAT1 (monoacylglycerol O-acyltransferase 1)
- MOGAT2 (monoacylglycerol O-acyltransferase 2)
- MOGAT3 (monoacylglycerol O-acyltransferase 3)
- MTTP (microsomal triglyceride transfer protein)
- P4HB (prolyl 4-hydroxylase subunit beta)
- PLB1 (phospholipase B1)
- PNLIP (pancreatic lipase)
- PNLIPRP1 (pancreatic lipase related protein 1)
- PNLIPRP2 (pancreatic lipase related protein 2 (gene/pseudogene))
- PNPLA3 (patatin like domain 3, 1-acylglycerol-3-phosphate O-acyltransferase)
- PNPLA4 (patatin like domain 4, phospholipase and triacylglycerol lipase)
- SLC27A1 (solute carrier family 27 member 1)
